Organism: Rattus norvegicus
Source: miEAA, Cellular miRNAome Highly expressed mature

microRNAs (13):
- rno-let-7c-5p
- rno-let-7f-5p
- rno-miR-100-5p
- rno-miR-205
- rno-miR-21-5p
- rno-miR-22-3p
- rno-miR-221-3p
- rno-miR-222-3p
- rno-miR-27a-3p
- rno-miR-30a-5p
- rno-miR-31a-5p
- rno-miR-92a-3p
- rno-miR-99b-5p

microRNA set: Highly expressed in Gum epithelial cell
